GO term: positive regulation of estradiol secretion
Species: Danio rerio
Database: Gene Ontology annotations
Description: Any process that activates or increases the frequency, rate or extent of estradiol secretion.
Identifier: GO:2000866
Synonyms: positive regulation of oestradiol secretion
Parent terms: is a positive regulation of steroid hormone secretion; is a regulation of estradiol secretion
Regulates: positively regulates estradiol secretion
Aspect: biological process
Evidence codes: IEA electronic annotation

Genes annotated directly (2):
- fshb (follicle stimulating hormone subunit beta): involved in, IEA
- lhb (luteinizing hormone subunit beta): involved in, IEA
